Organism: Pseudomonas aeruginosa PAO1
Source: Gene Ontology annotations
Aspect: biological process
Evidence codes: IBA biological aspect of ancestor; IEA electronic annotation

Genes annotated directly (2):
- rbsK (ribokinase): involved in, IEA
- rpiA (ribose-5-phosphate isomerase A): involved in, IBA

GO term: D-ribose metabolic process
The chemical reactions and pathways involving D-ribose (ribo-pentose). As beta-D-ribofuranose, D-ribose forms the glycose group of all ribonucleosides, ribonucleotides and ribonucleic acids, and also of ribose phosphates, various glycosides, some coenzymes and some forms of vitamin B12.
Identifier: GO:0006014
Synonyms: D-ribose metabolism
Parent terms: is a pentose metabolic process
Child terms with annotated genes: D-ribose catabolic process (1)
